Gene set: PMC7893891-12860 2021 343 MOESM1 ESM.xlsx-Fig3C D13vsD7-FOXP2 FOXP2
Species: Homo sapiens
Database: Enrichr library Rummagene transcription factors
Study: PMC7893891
Set type: gene sets mined from supplementary tables of open-access papers
Resource: https://rummagene.com/

Genes (113):
ABAT, ACKR3, ADAMTS5, ANXA2, ANXA2P2, ATP6V1B1, CA4, CACNA2D3, CAMK4, CATSPERG, CAV2, CCSER1, CDH13, CDH20, CDON, CERKL, CLRN1, CLSTN2, CNKSR3, CNR1, COL5A2, CRHBP, CSMD2, CSPG5, CXXC4,
DBX1, DCC, DCX, EBF3, ELAVL3, EPB41L4A, EPHA3, ERBB4, ETS1, FAT4, FBLN2, FOXA1, FREM1, GASK1B, GPRIN3, HOXD3, HSD11B2, IGFBP5, INSM1, INSYN1, IP6K3, KCNIP4, LEMD3, LIFR, LRP1B,
MAPK11, MCF2L, MDGA1, MEOX1, MINDY4B, NDNF, NECAB1, NEK3, NEK5, NEUROD1, NPPB, NR2F1, NR3C1, NUDT8, ONECUT2, OSBPL10, PARM1, PCSK2, POU3F3, POU3F4, PRDM8, PRICKLE1, PTN, RAB27B, RNF150,
RNF152, SEMA3E, SHC2, SHISA3, SLC24A3, SLC25A48, SLC6A12, SLC7A14, SLC7A8, SLITRK1, SNTG1, ST18, STMN2, SVOP, SYP, SYT4, TGFB2, TLE1, TMEM176A, TMEM176B, TNFRSF9, TRPS1, TTC6, TUBB3, TUBB4A,
UNC13A, VXN, WNK2, WNT5A, WNT7A, XKR7, ZC3H11A, ZC3H11B, ZIC3, ZIC5, ZNF385B, ZNF536, ZSWIM6
